# drug dependence

Organism: Homo sapiens
Source: Alliance of Genome Resources disease annotations
Evidence codes: IAGP association of genotype and phenotype; IEA electronic annotation

A substance dependence that involves the continued use of drugs despite problems related to use of the substance.

Associated genes (10):
- ABCB1 (ATP binding cassette subfamily B member 1): implicated, IAGP PMID:23515680; IAGP PMID:24455721
- ACHE (acetylcholinesterase (Yt blood group)): implicated, IAGP PMID:31129131
- ANKK1 (ankyrin repeat and kinase domain containing 1): implicated, IAGP PMID:18828801
- COMT (catechol-O-methyltransferase): implicated, IAGP PMID:31150143
- CREB1 (cAMP responsive element binding protein 1): marker via orthology, IEA based on Creb1 (Rno)
- CYP2B6 (cytochrome P450 family 2 subfamily B member 6): implicated, IAGP PMID:24455721; IAGP PMID:28184434
- CYP2D6 (cytochrome P450 family 2 subfamily D member 6 (gene/pseudogene)): implicated, IAGP PMID:15349706
- NCAM1 (neural cell adhesion molecule 1): implicated, IAGP PMID:18828801
- OPRM1 (opioid receptor mu 1): implicated, IAGP PMID:33402148
- TTC12 (tetratricopeptide repeat domain 12): implicated, IAGP PMID:18828801

Further genes annotated to more specific terms (128):
- ABAT (4-aminobutyrate aminotransferase)
- ACVR2A (activin A receptor type 2A)
- ADRA1A (adrenoceptor alpha 1A)
- ADRA2A (adrenoceptor alpha 2A)
- AGO2 (argonaute RISC catalytic component 2)
- AKT1 (AKT serine/threonine kinase 1)
- ALDH2 (aldehyde dehydrogenase 2 family member)
- AP2M1 (adaptor related protein complex 2 subunit mu 1)
- ARC (activity regulated cytoskeleton associated protein)
- ARRB2 (arrestin beta 2)
- ATP2B1 (ATPase plasma membrane Ca2+ transporting 1)
- AVP (arginine vasopressin)
- BAX (BCL2 associated X, apoptosis regulator)
- BCHE (butyrylcholinesterase)
- BCL2 (BCL2 apoptosis regulator)
- BDNF (brain derived neurotrophic factor)
- BMPER (BMP binding endothelial regulator)
- C3 (complement C3)
- C9 (complement C9)
- CAMK4 (calcium/calmodulin dependent protein kinase IV)
- CARTPT (CART prepropeptide)
- CCSER1 (coiled-coil serine rich protein 1)
- CHRM2 (cholinergic receptor muscarinic 2)
- CHRM5 (cholinergic receptor muscarinic 5)
- CHRNA3 (cholinergic receptor nicotinic alpha 3 subunit)
- CHRNB3 (cholinergic receptor nicotinic beta 3 subunit)
- CNR1 (cannabinoid receptor 1)
- CNR2 (cannabinoid receptor 2)
- COL21A1 (collagen type XXI alpha 1 chain)
- CRH (corticotropin releasing hormone)
- CRHBP (corticotropin releasing hormone binding protein)
- CRHR1 (corticotropin releasing hormone receptor 1)
- CRP (C-reactive protein)
- CTNNB1 (catenin beta 1)
- CYP2C19 (cytochrome P450 family 2 subfamily C member 19)
- DAGLA (diacylglycerol lipase alpha)
- DBI (diazepam binding inhibitor, acyl-CoA binding protein)
- DLG4 (discs large MAGUK scaffold protein 4)
- DRD1 (dopamine receptor D1)
- DRD2 (dopamine receptor D2)
- DRD3 (dopamine receptor D3)
- DRD4 (dopamine receptor D4)
- EGR1 (early growth response 1)
- FAAH (fatty acid amide hydrolase)
- FADD (Fas associated via death domain)
- FAS (Fas cell surface death receptor)
- FKBP5 (FKBP prolyl isomerase 5)
- FOS (Fos proto-oncogene, AP-1 transcription factor subunit)
- FOSB (FosB proto-oncogene, AP-1 transcription factor subunit)
- GABBR1 (gamma-aminobutyric acid type B receptor subunit 1)
- GABRA2 (gamma-aminobutyric acid type A receptor subunit alpha2)
- GABRB3 (gamma-aminobutyric acid type A receptor subunit beta3)
- GABRD (gamma-aminobutyric acid type A receptor subunit delta)
- GABRG2 (gamma-aminobutyric acid type A receptor subunit gamma2)
- GAD1 (glutamate decarboxylase 1)
- GAD2 (glutamate decarboxylase 2)
- GAL (galanin and GMAP prepropeptide)
- GALR1 (galanin receptor 1)
- GDNF (glial cell derived neurotrophic factor)
- GRIA1 (glutamate ionotropic receptor AMPA type subunit 1)
- GRIA2 (glutamate ionotropic receptor AMPA type subunit 2)
- GRIA3 (glutamate ionotropic receptor AMPA type subunit 3)
- GRIN1 (glutamate ionotropic receptor NMDA type subunit 1)
- GRIN2A (glutamate ionotropic receptor NMDA type subunit 2A)
- GRIN2B (glutamate ionotropic receptor NMDA type subunit 2B)
- GRK2 (G protein-coupled receptor kinase 2)
- GRK6 (G protein-coupled receptor kinase 6)
- GRM2 (glutamate metabotropic receptor 2)
- GRM5 (glutamate metabotropic receptor 5)
- GSTP1 (glutathione S-transferase pi 1)
- HCRT (hypocretin neuropeptide precursor)
- HOMER1 (homer scaffold protein 1)
- HOMER2 (homer scaffold protein 2)
- HTR2A (5-hydroxytryptamine receptor 2A)
- HTR2C (5-hydroxytryptamine receptor 2C)
- HTR3A (5-hydroxytryptamine receptor 3A)
- IL6 (interleukin 6)
- KCNJ6 (potassium inwardly rectifying channel subfamily J member 6)
- KLHL5 (kelch like family member 5)
- LINC02210-CRHR1 (LINC02210-CRHR1 readthrough)
- LRRC7 (leucine rich repeat containing 7)
- MANEA (mannosidase endo-alpha)
- MAPK1 (mitogen-activated protein kinase 1)
- MAPK3 (mitogen-activated protein kinase 3)
- MC4R (melanocortin 4 receptor)
- MGLL (monoglyceride lipase)
- NAPEPLD (N-acyl phosphatidylethanolamine phospholipase D)
- NAV3 (neuron navigator 3)
- NGF (nerve growth factor)
- NPS (neuropeptide S)
- NPSR1 (neuropeptide S receptor 1)
- NPY1R (neuropeptide Y receptor Y1)
- NPY2R (neuropeptide Y receptor Y2)
- NPY5R (neuropeptide Y receptor Y5)
- NR3C1 (nuclear receptor subfamily 3 group C member 1)
- NR3C2 (nuclear receptor subfamily 3 group C member 2)
- NRG1 (neuregulin 1)
- NSF (N-ethylmaleimide sensitive factor, vesicle fusing ATPase)
- NTRK2 (neurotrophic receptor tyrosine kinase 2)
- NTSR1 (neurotensin receptor 1)
- OPRD1 (opioid receptor delta 1)
- OPRK1 (opioid receptor kappa 1)
- OPRL1 (opioid related nociceptin receptor 1)
- PDYN (prodynorphin)
- PENK (proenkephalin)
- PER2 (period circadian regulator 2)
- PNOC (prepronociceptin)
- POMC (proopiomelanocortin)
- PPBP (pro-platelet basic protein)
- PRL (prolactin)
- PRMT6 (protein arginine methyltransferase 6)
- RABEP2 (rabaptin, RAB GTPase binding effector protein 2)
- SIRT1 (sirtuin 1)
- SIRT2 (sirtuin 2)
- SLC1A2 (solute carrier family 1 member 2)
- SLC6A3 (solute carrier family 6 member 3)
- SMAD3 (SMAD family member 3)
- SMARCA4 (SWI/SNF related BAF chromatin remodeling complex subunit ATPase 4)
- SRCIN1 (SRC kinase signaling inhibitor 1)
- TACR3 (tachykinin receptor 3)
- TENM3 (teneurin transmembrane protein 3)
- TH (tyrosine hydroxylase)
- TNF (tumor necrosis factor)
- TPH1 (tryptophan hydroxylase 1)
- TPH2 (tryptophan hydroxylase 2)
- TRPV1 (transient receptor potential cation channel subfamily V member 1)
- TTC9 (tetratricopeptide repeat domain 9)
- VEGFA (vascular endothelial growth factor A)

Identifier: DOID:9974
Synonyms: drug addiction
Parent terms: is a substance dependence
Child terms with annotated genes: opiate dependence (98); cocaine dependence (64); hallucinogen dependence (6)
